Organism: Caenorhabditis elegans
Source: WormEnrichr library GO Biological Process AutoRIF
Set type: genes linked to the term through PubMed papers that mention both

Genes (9):
sir-2.1, sel-8, lin-12, daf-16, bar-1, let-23, dpy-22, abu-11, amt-4

Set: glutamine family amino acid catabolic process (GO:0009065)
